# Organic cation/anion/zwitterion transport

Organism: Homo sapiens
Source: Harmonizome dataset Reactome Pathways 2014
Set type: pathway

Genes (13):
- SLC22A15 (solute carrier family 22 member 15)
- SLC22A11 (solute carrier family 22 member 11)
- SLC22A5 (solute carrier family 22 member 5)
- SLC22A6 (solute carrier family 22 member 6)
- SLC22A1 (solute carrier family 22 member 1)
- SLC22A16 (solute carrier family 22 member 16)
- SLC22A4 (solute carrier family 22 member 4)
- SLC22A8 (solute carrier family 22 member 8)
- SLC67A1 (solute carrier family 67 member 1)
- SLC22A2 (solute carrier family 22 member 2)
- SLC22A12 (solute carrier family 22 member 12)
- SLC22A7 (solute carrier family 22 member 7)
- SLC22A3 (solute carrier family 22 member 3)

Link: http://www.reactome.org/PathwayBrowser/#/R-HSA-549132
